# ASB7

Organism: Homo sapiens
Source: Enrichr library BioPlex 2017
Set type: proteins that physically interact with the named protein or belong to its complex
Resource: http://bioplex.hms.harvard.edu/

Genes (31):
- ADAM33 (ADAM metallopeptidase domain 33)
- AGRP (agouti related neuropeptide)
- ANKRD13A (ankyrin repeat domain 13A)
- C8orf34 (chromosome 8 open reading frame 34)
- CCDC136 (coiled-coil domain containing 136)
- CEP170 (centrosomal protein 170)
- COLEC11 (collectin subfamily member 11)
- CUL5 (cullin 5)
- DNAAF10 (dynein axonemal assembly factor 10)
- HAUS1 (HAUS augmin like complex subunit 1)
- HIF1AN (hypoxia inducible factor 1 subunit alpha inhibitor)
- HMBOX1 (homeobox containing 1)
- KIF13A (kinesin family member 13A)
- KIF13B (kinesin family member 13B)
- KMT2A (lysine methyltransferase 2A)
- MAD1L1 (mitotic arrest deficient 1 like 1)
- NPAT (nuclear protein, coactivator of histone transcription)
- OGN (osteoglycin)
- PDRG1 (p53 and DNA damage regulated 1)
- PIH1D1 (PIH1 domain containing 1)
- POLR1A (RNA polymerase I subunit A)
- POLR3A (RNA polymerase III subunit A)
- RABEP2 (rabaptin, RAB GTPase binding effector protein 2)
- RPAP3 (RNA polymerase II associated protein 3)
- SALL2 (spalt like transcription factor 2)
- SEPTIN1 (septin 1)
- TRIP11 (thyroid hormone receptor interactor 11)
- URI1 (URI1 prefoldin like chaperone)
- UXT (ubiquitously expressed prefoldin like chaperone)
- WDR75 (WD repeat domain 75)
- ZFAND2B (zinc finger AN1-type containing 2B)
